# skin

Organism: Rattus norvegicus
Source: TISSUES (Jensen lab), knowledge channel; confidence from 1 to 5
Aspect: BrendaTissueOBO

The integument of an animal (as a fur-bearing mammal or a bird) separated from the body usually with its hair or feathers.

Genes annotated directly (3):
- Sh3kbp1 (SH3 domain-containing kinase-binding protein 1): confidence 4, UniProtKB-RC
- Col1a2 (collagen type I alpha 2 chain): confidence 4, UniProtKB-RC
- Blmh (bleomycin hydrolase): confidence 4, UniProtKB-RC

Further genes annotated to more specific terms (4):
- Padi3 (peptidyl arginine deiminase 3)
- Isl1 (ISL LIM homeobox 1)
- Ccn4 (cellular communication network factor 4)
- Padi4 (peptidyl arginine deiminase 4)

Identifier: BTO:0001253
Parent terms: is a integument
Child terms with annotated genes: epidermis (4)
